GO term: aster
Species: Rattus norvegicus
Database: Gene Ontology annotations
Description: An array of microtubules emanating from a spindle pole MTOC that do not connect to kinetochores.
Identifier: GO:0005818
Parent terms: is a intracellular membraneless organelle; is a supramolecular complex; part of spindle
Child terms with annotated genes: astral microtubule (11)
Aspect: cellular component
Evidence codes: IEA electronic annotation; ISO sequence orthology

Genes annotated directly (1):
- Map9 (microtubule-associated protein 9): located in, IEA; ISO

Further genes annotated to more specific terms (10):
Ccsap, Dynlt3, Fam161a, Kif18a, Kif18b, Mapre1, Mapre3, Misp, Numa1, Pafah1b1
